Regulator: Sp8 (trans-acting transcription factor 8)
Species: Mus musculus
Database: RegNetwork

Targets (3):
Fgf8, Gsx2, Rspo2
